Set: SOFITUZUMAB VEDOTIN
Species: Homo sapiens
Database: Harmonizome dataset DGIdb Drug Targets 2026
Link: https://dgidb.org/results?searchType=drug&searchTerms=SOFITUZUMAB VEDOTIN
Set type: drug
Association: protein-drug associations by data aggregation and curation
Measurement: association by data aggregation

Genes (16):
- MUC16 (mucin 16, cell surface associated)
- TUBA1C (tubulin alpha 1c)
- TUBB2B (tubulin beta 2B class IIb)
- TUBA3E (tubulin alpha 3e)
- TUBA3C (tubulin alpha 3c)
- TUBB4A (tubulin beta 4A class IVa)
- TUBA4A (tubulin alpha 4a)
- TUBB3 (tubulin beta 3 class III)
- TUBB6 (tubulin beta 6 class V)
- TUBB8 (tubulin beta 8 class VIII)
- TUBA1B (tubulin alpha 1b)
- TUBB4B (tubulin beta 4B class IVb)
- TUBA1A (tubulin alpha 1a)
- TUBB2A (tubulin beta 2A class IIa)
- TUBB1 (tubulin beta 1 class VI)
- TUBB (tubulin beta class I)
